Organism: Homo sapiens
Source: Harmonizome dataset PFOCR Pathway Figure Associations 2023
Set type: pathway

Genes (21):
- TTC14 (tetratricopeptide repeat domain 14)
- BTG2 (BTG anti-proliferation factor 2)
- DNAJB4 (DnaJ heat shock protein family (Hsp40) member B4)
- CAPG (capping actin protein, gelsolin like)
- TNFSF18 (TNF superfamily member 18)
- VPS33A (VPS33A core subunit of CORVET and HOPS complexes)
- CKAP2 (cytoskeleton associated protein 2)
- CD55 (CD55 molecule (Cromer blood group))
- ORM2 (orosomucoid 2)
- TP53 (tumor protein p53)
- KIF4A (kinesin family member 4A)
- KRT20 (keratin 20)
- NCAPH (non-SMC condensin I complex subunit H)
- NCAPD2 (non-SMC condensin I complex subunit D2)
- BMI1 (BMI1 proto-oncogene, polycomb ring finger)
- TPX2 (TPX2 microtubule nucleation factor)
- CNN1 (calponin 1)
- ITGA6 (integrin subunit alpha 6)
- TLL1 (tolloid like 1)
- PAX7 (paired box 7)
- AHNAK (AHNAK nucleoprotein)

Set: PMC2952128__F4
Functional gene networks identified using IPA from differentially expressed genes between control and 300 nM reversine-treated annulus fibrosus cells (Pathway Figure Optical Character Recognition, )
Study: PMC2952128
Link: https://pfocr.wikipathways.org/figures/PMC2952128__F4.html
